Organism: Homo sapiens
Source: miEAA, GO Annotations indirect mature

microRNAs (4):
- hsa-let-7c-5p
- hsa-miR-335-5p
- hsa-miR-486-5p
- hsa-miR-103a-3p

microRNA set: regulation of neutrophil extravasation (GO:2000389)
